GO term: deNEDDylase activity
Species: Candidozyma auris
Database: Gene Ontology annotations
Description: An isopeptidase activity that cleaves NEDD8 from a target protein to which it is conjugated.
Identifier: GO:0019784
Synonyms: NEDD8-specific protease activity
Parent terms: is a ubiquitin-like protein peptidase activity
Aspect: molecular function
Evidence codes: IEA electronic annotation

Genes annotated directly: enables, IEA (4):
- B9J08_000598
- B9J08_002271
- B9J08_003593
- B9J08_004363
